microRNA set: Phyhipl
Species: Mus musculus
Database: miEAA, NPInter mature

microRNAs (7):
- mmu-miR-137-3p
- mmu-miR-384-3p
- mmu-miR-344-3p
- mmu-miR-505-3p
- mmu-miR-138-5p
- mmu-miR-653-5p
- mmu-miR-544-3p
